# GDP-Man:Man(3)GlcNAc(2)-PP-Dol alpha-1,2-mannosyltransferase activity

Organism: Dictyostelium discoideum
Source: Gene Ontology annotations
Aspect: molecular function
Evidence codes: IBA biological aspect of ancestor; IEA electronic annotation; ISS sequence or structural similarity

Catalysis of the reaction: an alpha-D-Man-(1->3)-[alpha-D-Man-(1->6)]-beta-D-Man-(1->4)-beta-D-GlcNAc-(1->4)-alpha-D-GlcNAc-diphospho-di-trans,poly-cis-dolichol + 2 GDP-alpha-D-mannose = an alpha-D-Man-(1->2)-alpha-D-Man-(1->2)-alpha-D-Man-(1->3)-[alpha-D-Man-(1->6)]-beta-D-Man-(1->4)-beta-D-GlcNAc-(1->4)-alpha-D-GlcNAc-diphospho-di-trans,poly-cis-dolichol + 2 GDP + 2 H+.

Genes annotated directly (1):
- alg11 (hypothetical protein): enables, IEA; ISS; IBA

Identifier: GO:0004377
Parent terms: is a alpha-1,2-mannosyltransferase activity; is a GlcNAc(2)-PP-Dol mannosyltransferase activity
